Organism: Homo sapiens
Source: Enrichr library lncHUB lncRNA Co-Expression
Set type: genes whose expression correlates most with the named gene across public RNA-seq samples
Resource: https://amp.pharm.mssm.edu/lnchub/

Genes (100):
ABCA5 ACSS3 ADAM32 AP5M1 APOOL ATP10D ATP6V0D2 ATP6V1A BRWD3 CCDC144A CDH7 CHIC1 CLNK CNTNAP5 CPEB4 CR1L CUL5 DGKI DPH6 ELOA2 ELOA3BP ELOA3DP ERCC6L2 ERP27 EXPH5
FAM24A FGD4 FNIP2 FYB2 GPRIN3 HS6ST3 IFIT1B INPP4B KIAA1328 KIF21A LARP4 LIN7A LOC107983987 LRFN5 LRRC9 MAN2A1 MARCHF1 MINDY2 MOB1B MSH4 MYO16 NCR3LG1 NFAT5 OR1B1 OR1L4
OR1L8 OXCT1 PDE4D PICALM PIK3C2G PKIA PLCL2 PLCZ1 PPARGC1A PPM1A PPM1L REDIC1 RNF152 SCAMP1 SIM1 SLC16A7 SLC2A13 SLC5A3 SMIM34 SNX13 SPMIP2 STAP1 STPG2 STXBP5L SYT10
TAS2R13 TAS2R30 TEX12 THSD7A TMEM161B TMEM33 TMEM65 TRIM2 TRMT9B TSPAN5 UBE2Q2P16 UNC13C USF3 WDR74 YAF2 ZBTB20 ZDHHC23 ZNF208 ZNF431 ZNF493 ZNF676 ZNF728 ZNF91 ZNF99 ZYG11B

Gene set: MYO16-AS2
